GO term: acetolactate synthase regulator activity
Species: Candidozyma auris
Database: Gene Ontology annotations
Description: Binds to and modulates the activity of acetolactate synthase.
Identifier: GO:1990610
Parent terms: is a enzyme regulator activity
Aspect: molecular function
Evidence codes: IEA electronic annotation

Genes annotated directly (1):
- B9J08_004459: enables, IEA
